phagolysosome assembly involved in apoptotic cell clearance
Caenorhabditis elegans, Gene Ontology annotations

The process in which a phagosome, a vesicle formed by phagocytosis, fuses with a lysosome as a part of apoptotic cell clearance.

Identifier: GO:0090387
Parent terms: is a phagolysosome assembly; part of phagosome maturation involved in apoptotic cell clearance
Child terms with annotated genes: phagosome-lysosome fusion involved in apoptotic cell clearance (4)
Aspect: biological process
Evidence codes: IGI genetic interaction; IMP mutant phenotype

Genes annotated directly (6):
- lst-4 (PX domain-containing protein;Sorting nexin lst-4): involved in, IMP PMID:21148288
- snx-1 (PX domain-containing protein): involved in, IMP PMID:21148288
- rab-7 (Ras-related protein Rab-7a): involved in, IMP PMID:20921409
- ccz-1 (Vacuolar fusion protein CCZ1 homolog): involved in, IMP PMID:20519582
- snx-6 (PX domain-containing protein;Sorting nexin/Vps5-like C-terminal domain-containing protein): involved in, IMP PMID:21148288
- rab-14 (Ras-related protein Rab-14): involved in, IGI with unc-108 PMID:20921409; IMP PMID:20921409

Further genes annotated to more specific terms (1):
vps-18
